Set: HGC-27
Species: Homo sapiens
Database: Harmonizome dataset Klijn et al., Nat. Biotechnol., 2015 Cell Line Gene Expression Profiles
Description: This human gastric carcinoma cell line was established by culture of the metastatic lymph node from a gastric cancer patient diagnosed histological as undifferentiated carcinoma. (BRENDA Tissue and Enzyme Source Ontology, BTO_0004828)
Set type: cell line
Association: gene-cell line associations by differential expression of gene across cell lines
Measurement: gene expression by RNA-seq

High expression (1319):
ANP32CP, KAZALD1, NTAQ1, TAF2, SSPOP, MTBP, DUS3L, PPRC1, AIMP2, PRXL2C, NPM3, HEATR3, MED30, WDR18, TEDC1, MCRS1, NOLC1, ZHX1, DISP1, PRR22, ATAD2, RPL26L1, SNORD65, TRMT1, SNORD74,
DSCC1, SETD1A, TMEM161A, MRI1, NDUFB9, RARG, ELOF1, POLR1A, RRP12, GRIN3A, ADCK1, MYG1, MMS19, PANK3, ABCA15P, ZDHHC16, MRPL19, BCS1L, CACNA1G, TTC8, FARSA, SCLY, SNORD45C, MMACHC, PDE4A,
SLIRP, RNF20, CWF19L1, PA2G4, MIR3940, MIR4745, C1orf53, SNORA10, SNORA26, SNORA17B, TMED1, TRMO, USP39, LZTS2, ZHX1-C8orf76, C8orf76, KEAP1, ARMC6, MATK, SPC24, SNORD75, MRPL13, GTF2F1, GNL3L, RPP40,
DDN, HHIPL2, QTRT1, ZNF668, FBXO24, TATDN1, MPV17L2, SNORA57, SNORD49A, TARBP2, HAUS8, NOP16, FBXL12, AAAS, RAVER1, CARM1, TBC1D31, PWP2, NSMCE2, FAM91A1, PPAN, BTBD2, LSM10, DDX49, IL11RA,
RFXANK, MIR1181, MRPL4, PPAN-P2RY11, ILF3, C19orf44, KXD1, DERL1, INVS, P2RY11, ACTR1A, CCDC124, PFAS, NPM1, FARS2, FANCC, EIF3G, RNF139, EXOSC1, KHSRP, TTLL12, SNORD44, SMARCA4, TMEM65, RIOK1,
ENTREP3, VARS1, TNPO2, UBTF, GPER1, THOC6, SAFB2, SNORD77, BCL7C, SNORD99, SNORA64, PRPF4, DOHH, MBLAC1, DNMT1, UTP14A, GDF11, NUCLEOLIN, APEX2, RPL18A, RNASEH1, PUM3, POLR1F, CCT7, UBE2F-SCLY,
ARMH3, HNRNPM, SNORD33, SAFB, GEMIN5, CS, POU6F1, SNORD12B, MBD3, WIZ, SQLE, NSUN4, PRDM11, ERCC6L2, FUS, AMER1, SAMD1, TAF6, SGTA, NCLN, RPS26, AKAP8, ANKRD16, MTHFD1, SLC5A2,
NLE1, CACTIN-AS1, EARS2, SNORA16A, CDC123, PES1, WASHC5, SNORA50C, ELP1, SNORA52, MVB12A, CD320, IPO4, MCIDAS, GTPBP3, SNORD52, PNO1, ZNF595, FBXL19, LHX4, FDX2, TRMT61A, B4GALT2, MIR548AA1, ADISSP,
ADM5, FKBP14, MIR548D1, HPS6, RBM14, TTC16, CHAC2, TGM1, CDC20, NDUFB8, UTP23, CHERP, ZCWPW2, KRI1, SF3A3, SIGMAR1, IMP4, SNORA44, PHF14, SNORD12, DECR2, NOP2, NOL6, SNORD139, F12,
INTS5, ZNF646, IBA57, DLX4, MRM1, SNORA17A, ANKRD34A, PDSS1, SIVA1, SYDE2, RABGGTB, PIK3R2, MAP2K2, ADAT3, TAMM41, PKN3, DANCR, THOP1, SNORD78, SNORD49B, RPL41, RUSF1, LOC100507346, SNORD1A, NDUFB7,
L3MBTL2, CDC37, GTPBP4, BRAT1, GNL2, PCOLCE, BORCS8, MRPL35, TRIM7, JAG2, LDB1, NCBP1, ADAMTSL5, GBF1, TRIR, PCOLCE-AS1, UBE4B, MIR762, MRPL32, PPIH, TFAP4, NR2C2AP, SCARF2, NPRL3, MRPL55,
KANK2, SNORD50B, NFIX, NDUFS7, SNORA61, PTCH1, NOL12, XRCC3, RARS1, TPTE2P5, CRTC1, SLC25A23, RAB3IL1, PCBP2, SNORA23, CACTIN, TMPRSS9, MAFG-AS1, DPH2, TEX22, CDKL1, RPS27A, POLR2E, SNORA13, SNORD88C,
SAMD11, CFAP157, PAM16, CC2D2B, ADSL, TSSK6, LOC100506544, MRPL50, SLFNL1-AS1, GEMIN4, GADD45GIP1, LOC284600, RRP7A, RPAP1, GOLGA2P7, SFXN2, PPFIA3, NUDT5, MIR639, TIMM17A, GATAD2A, HNRNPA1, SNHG12, SUFU, CSKMT,
POLL, SNORD48, NOP14, TANGO6, CLUL1, PAK1IP1, LOC100506257, PIN1, SMARCD3, ATP6V0E2-AS1, BCKDK, LOC100128361, PTBP1, TBL3, HACL2, PDCD5, LOC642423, MED16, CHAF1A, SASS6, CLPP, GNAT2, SMYD5, NUP188, RNASEH1-DT,
THADA, PIAS4, SNORA65, GEMIN6, COPE, ZGLP1, PEMT, UBQLN4, GCAT, MRPS18C, XAB2, CINP, SNORD80, NRDE2, YJU2, ECSIT, FOXN3-AS1, METTL13, SLFNL1, LSM7, KLF16, OBSCN, EMILIN1, POLDIP2, SNORD88B,
GPATCH4, VPS9D1-AS1, MBLAC2, TOE1, UBA52, HR, APBA3, RCOR2, CUTC, TREX2, THAP4, PRMT7, WDR75, SCFD2, SNORD79, SNORD47, AOPEP, LAS1L, LAMA2, DDX24, TYK2, SNORA69, TTC27, SNORD57, RAD21-AS1,
TIMM29, DCTN1, HIGD1B, MRPS15, ADGRA2, TUFM, RND2, BOLA3, YDJC, GCDH, MIR4721, NKD2, PCGF1, ABCB6, PLCE1, TECR, TIMM8A, TSLIG3A, WNT10B, TRAP1, C19orf53, MIR3610, DDX56, THOC5, DESI1,
SNORA71C, EPS15L1, SNORD4B, RTN4R, RABGGTA, SNORD60, TELO2, TCF3, RPS17, LOC440300, SEPTIN5, PDCD2L, TWNK, SSBP4, ESPL1, C19orf25, PSPN, SF3A2, SSRP1, DDX39A, TUBA1B, ABCF2, COL16A1, FCF1, KANSL2,
PRIM1, RWDD4, UTP11, FGFR3, WDR4, RRP1, CCT3, BABAM1, ARMC5, FLRT1, SNORD37, KLHL41, WDR74, SNHG4, MOGS, SNRPD3, PRMT5-AS1, FASTKD4, ATRIP, EIF2B3, CAD, SEPT5-GP1BB, ANP32B, PRMT3, PCBP1,
RPL36, SNORD101, ZNF317, SNORD12C, BRMS1, LTK, HAUS5, GJC2, NOL8, ATP5F1B, CUEDC2, AP3D1, SNORD15B, CBX8, MRPL54, EIF4E2, SUV39H2, FBXW4, UNC5B, POLRMT, CCDC86, PRPF19, NHEJ1, IARS1, DRD4,
COX15, RPS28, ILKAP, SNORA84, SNORD29, TRIM41, TRIM14, MIR3651, METTL8, ACOT2, BMS1, PRSS53, SNORD14E, APC2, AARSD1, CCDC138, LRRC69, MFAP4, POP4, PRMT5, LMNB2, ETV2, ERCC6L2-AS1, NUDT1, SCAMP4,
ECI1, SNORA70, ZNF618, SNORD76, EML5, TEAD4, ATXN7L2, APTX, RPL36A, MCM10, BPHL, CSTF2, YLPM1, LINC00662, SNORD42B, TPRKB, SNORD83A, IFI27L1, SRFBP1, CHUK, MEPCE, MLLT1, SNHG7, SNORD81, MRPL34,
SNORD30, EEF2, SNORD14D, WDR62, OGDH, SLC25A28, GNB3, LRRC49, RPUSD1, BRD7, DDX21, SLC4A2, NABP2, G6PC3, MRPS5, GEMIN2, SERPINH1, CAMKMT, KAT8, POLD2, POMT2, MIR621, GAPDHS, TRIM65, C14orf93,
BYSL, SERHL, FSAF1, RRP7BP, GP6, COPS4, MRPS24, COA7, NDUFA7, NKD1, SNORD20, SNORA3B, MRPL43, EBNA1BP2, ZNF346, MTA1, ZNF286B, POLR1E, STOML2, OLFM2, KIAA1614, EIF5, CEP164, SRBD1, ZNG1B,
TAF6L, SNRNP70, FANCE, FAHD2A, SUGT1, CSNK1G2, ENTR1, CTU2, PABPC4, FHL3, NDUFV3, SGF29, RNF41, LOC100506596, KPNB1, TCF7, XPR1, KCNC4, PRICKLE1, APEX1, FAM120A, VKORC1, POLR2F, SNORA9, MIIP,
HEATR1, PVT1, GUSBP1, CATSPERD, USP14, SNORD104, CNPY4, SLX9, CLP1, CPSF2, SLC35A4, RFT1, NDUFA13, NAA35, TSSC4, CDC14A, TCP11L1, EHMT2, FAM186B, KIF18B, SF3A1, LOC100507373, DCTN1-AS1, NOP56, SNORA55,
RPL7L1, CKB, HAGHL, SLC25A15, TIMM13, PPIE, LOC100289092, TROAP, DHX9, RPL12, SNORD50A, HAPLN3, NOPCHAP1, COQ4, SNORD1C, AHSA1, MOK, SNORD26, YBX1, VESTAR, C1QL4, PSMC1, NKRF, SNORA68, URI1,
ESS2, ACTR3B, SMIM7, STAC2, URGCP-MRPS24, NTHL1, SNORD14C, HDGFL2, PFKM, CCDC102A, NACA, KCNH3, NOP14-AS1, ZC3HC1, UTP6, NEK9, SUGCT, LOC100127974, TRAPPC3, MARVELD1, MRPL20, RBM42, ZNF507, FABP3, JDP2,
EXOSC2, TIMM44, MTX1, RAD21, DNAJC11, LMF1, TRPS1, HERC2P10, SNORD14A, CENPP, DIMT1, OAF, DIXDC1, CCT4, SNORD42A, SEMA3G, CA14, PRR7, NFYC-AS1, SNORD94, SPATC1L, RPS15, DNAJC17, RPS2, HSD17B10,
WDR24, SNORA27, SLC7A2, RBM34, POLR3D, NOXO1, NRXN2, LOC100506472, POLE3, SKIDA1, LOC100506014, DNAAF5, ASB6, ELAC2, AMOT, NGDN, SRM, ABRAXAS1, SLIT2, CSAD, NOB1, PCLO, NOTUM, RBM28, SLC61A1,
LOC100506469, SNORD83B, FOXO3B, MAGI2, NSUN5, RPP21, SNORD43, CRELD2, ALKBH7, CNTLN, POLR1H, MIR4685, DDR2, FOXRED1, PSMG3, OTX1, ASPSCR1, FLAD1, SNORD58C, PCLAF, HNRNPU, CIRBP-AS1, NDUFS5, LRR1, PRR5,
SNORD28, LYRM4, REEP4, AOC2, TRIP11, SLC19A1, CCDC77, ZC3H14, RSU1, CHADL, CIRBP, ASB13, MAU2, SNORA3A, GAMT, SNORD100, EIF2B2, ATP13A1, BOD1, RPP38-DT, ZNF425, SNRPG, ZNF653, GYS1, HACD1,
LRRC74BNL, SHMT2, THAP11, CHD4, SPRYD4, PHF5A, LRRC59, YAE1, PAICS, PDZD7, FLYWCH2, KIF7, CFD, ANKMY1, RMDN3, RPUSD2, PIGW, CRABP2, INO80B, GAL3ST4, SRPK3, ZNF670-ZNF695, POLR3H, MPLKIP, RRP9,
ZNF276, PRADC1, NQO2, WDR77, DHODH, BTNL9, PRPH, GRIN3B, SLC30A3, CDK5RAP1, ZNF782, AQP6, COPS7B, FANCM, PDE8B, EEF1B2, NANS, BLVRA, ECPAS, TFB2M, NME1, MPP2, NOC4L, NTMT1, NONO,
MIR636, ACOT1, ZNF30, NPAS1, SART1, REXO1, DPP3, SOX12, CDCA4, ARHGAP10, KTN1-AS1, NOD1, DRG2, SEC61B, SRRT, FAM174C, CDK18, ACTA2, ATP5F1D, COL1A1, RNF216P1, ADAM11, NFATC4, TYRO3, MDH2,
SFPQ, PGRMC1, GFOD1, PUS7L, SUGP1, NDUFA11, CYCS, SCMH1, LINC00265, MFSD11, TOR1AIP1, MAMSTR, NDUFB6, ANKRD13B, DNAJA3, MSX1, DRG1, RPL10, SNAI1, PSMA2, FBH1, SNORD86, S1PR5, LRP4-AS1, LIX1L,
NOM1, NFYC, SRP54-AS1, UHRF1, COQ9, MIR1909, SRSF10, NSMF, SNORD34, DKC1, TYW2, RAB8A, MIR1248, PRKACA, PNPLA3, TBCB, TGFB3, CBX6, PRELID3A, PLCD4, CRIP1, B9D1, YIF1A, MAST3, LTBP1,
LOC100507546, DIRAS1, ZNRD2, FAM156A, FEN1, SNTA1, ARF1, NDUFAF7, KCNH2, PPIL2, MTIF2, ZNF691, TTYH2, PEX10, AKT1, HNRNPD, DLX2, KIF14, TMEM109, TPGS1, UBAP2, CBX2, SORD, SNORD27, TIMM10,
SERPINF1, ZNF414, GET3, SLC25A22, CHRM4, PACS2, AUP1, ADGRL1, POLE2, HSDL2, ARID3C, LOC100507437, KCNJ14, SNHG15, AEBP1, ATG9B, AP4B1, RPS6KL1, RNH1, SCO1, SNORD2, TOMM22, SNORA1, PMS2, ATP5MC2,
WDR25, FBXO41, SNHG16, PPIP5K2, LOC100507520, RPL17, ABCA3, RBMX, TMUB1, UBL5, HCN2, NAGLU, ALMS1, CITED1, RMI1, MLST8, PRSS36, ANAPC1, RSL1D1, CHD5, EVA1B, CLHC1, GP1BA, GLI1, HARS1,
RUVBL2, YARS2, GPI, CLUHP3, ZNF467, CLN6, PRR3, KIAA0586, EEF2KMT, LRP4, PSMB5, SKP2, PHB2, UBL7, FOXO6, MRPS25, ANKS6, DHX16, SMAD9, HSPD1, NUP42, BLMH, MRPL1, GNA11, SLF2,
FAM32A, SAMM50, MIR1915HG, SNORD55, ENOSF1, DYRK3, PLK1, C1orf50, POLR3B, NFIC, BICD2, DCAF15, CNPY2, LIN7B, LOC441242, ZNF839, DBN1, CCDC157, SSR2, COLEC11, TMEM97, SNORD46, PBX4, SEPHS1, PSMG4,
CDCA8, PTPN13, NAT10, PSMB4, C16orf95, SAC3D1, HSDL2-AS1, THOC1, NHP2, XRCC2, DCST1, TYW1, LOC171391, PINX1, SNORA81, KLHL17, MIR4746, SPRTN, LOC100132287, RNF187, LOC100288123, SNW1, SNORA4, SMIM45, NXPH4,
MAPK7, HNRNPCL1, MAP2K7, TNS2, SMYD2, SNORD22, MIR3620, PTRH1, WDHD1, FGD1, SNORD45B, ROM1, LAG3, AATF, MRPL2, PALD1, C20orf204, LOC100130856, AOC3, NUDT8, NRIP2, MED26, NCOA5, NIFK, BORCS8-MEF2B,
RHBDL1, MALSU1, ADGRV1, TNNC1, UTP4, TRIM39-RPP21, LOC649330, SNHG29, LOC407835, GPR162, PSMA3, EIF2S1, ELAVL1, SLIRP-OT1, NOS3, NDUFS3, FOXRED2, AP4B1-AS1, U2AF1L4, LONP1, GMPPA, NOL7, SLC5A6, P3H3, ZBED3-AS1,
COLGALT1, ABCD4, C9orf40, ADCY7, GUK1, TECPR2, PSAT1, AIRIM, SLC35G1, HNRNPAB, EXOSC3, SNORA14B, SNAP47, MRPL30, SNORA63, LHB, SARNP, SPOUT1, WNT3, PLRG1, RPL23AP82, BEGAIN, IMPACT, DNAAF8, ISOC2,
DMAC1, FKTN, SNORD18C, ASNSD1, LINC01521, TMCO6, THBS3, RACK1, GTF2H2C, LOC100506518, SNORD25, CCDC85C, TENT5A, SNORD45A, FBXL15, RFX1, BMPR1A, ZNF786, TENT4B, SNORD18A, ADAMTS4, TCOF1, PGAM1, NOC2L, CIAPIN1,
PARP2, NAIF1, PA2G4P4, MFGE8, TRMT13, RBM20, GOT1, DHX37, DPCD, PCBP1-AS1, METTL22, KLHL21, NOMO1, CRLF1, NEK10, DDX41, HSP90AB3P, MICOS13, ENO1-AS1, LRFN4, EPC1, CTPS1, GPATCH11, FZD1, WDR83,
ATG4D, LOC401010, GCFC2, ACBD6, RASL11B, SIN3B, OGFOD1, RRS1, RAB11B, COL9A3, THUMPD2, MTR, SMARCD1, PNPT1, PSRC1, MIR93, RAB11B-AS1, LHX4-AS1, PPHLN1, MPND, SLC2A4, CDON, PFDN2, CNTNAP1, OAZ3,
CREBBP, TBX10, VPS9D1, RANBP3, TET3, MCM7, ZFP69, DNAH11, DTWD2, C11ORF48, TEN1, MUTYH, CAMK1D, SELENBP1, MLLT3, XXYLT1, RPL21, EPOP, COQ6, NUP93, COX7A1, XPA, CDH24, CACNB3, DLAT,
STX4, TRAF7, NCOA2, REEP6, RNASEH2A, SURF2, ALKBH1, CHN1, BRD4, DNASE1, MRPL11, AP5B1, ABHD17A, RNASEH2C, EEF1E1, RAC3, ZNF503, HSPB6, ENO1, CCNK, TSTD2, NFE2, MRPL53, RANGAP1, WDR3,
INTS9, CDC7, TMOD4, LOC90784, GLIS2, PLCB2, AK1, LSM4, SNORD95, ZNF121, SNORA7A, EEF1E1-BLOC1S5, PTCHD3P1, AHCTF1, SMU1, CYB5R2, THAP8, TIPIN, DCXR, VARS2, YJEFN3, MZT2A, RFC2, GTF2H2C_2, HYAL3,
ASCC2, ZNF771, PSMB2, POLR2A, CEBPZ, SERHL2, MRPL21, SUPT16H, PIK3C2B, LGMN, PRRT1, TMA16, GTF2H2, PUS3, FKBP15, SNORD102, DNM1, FTO, EIF3C

Low expression (295):
LOC100506083, YPEL5, ZNF75D, AK9, OSBPL2, IRAK1, TMCO4, CCNG2, SLC5A10, GNAS, TRIM13, CCNDBP1, XRN1, LOC100507291, SLC41A3, TCP11L2, ENTPD3-AS1, ARMC8, NLRX1, DLG2, TFCP2, RAB21, TAB3, SPPL3, DDX19B,
RNF19A, HBP1, LMLN, SEC22A, ABTB1, JMY, RASA2, SACK1G, WDR5B, PAQR7, ATAD1, KCNRG, STPG1, STX12, DUSP5, ATXN7L3B, AZI2, COMMD7, MROH1, CEACAM19, THEM4, CDK17, PLA2G12A, MLKL, SYTL3,
RGS14, L3MBTL3, SAP30L, KIAA0232, KIF13B, UBALD2, GRAMD1C, FGD5-AS1, VPS29, SLC25A36, TBK1, ZNF836, KLHL24, CEP83-DT, SERINC2, MLH3, PTEN, DEDD2, DNAJC16, IDS, SNX14, TBC1D15, ANKLE2, PIK3CA, NR3C1,
DKFZP586I1420, EPS15, AMPD3, P4HTM, BSDC1, FBXO48, ATP6V1A, TRAF1, PGPEP1, CNOT2, AQP11, BDH1, CFLAR, CDC50A, ZSWIM4, YWHAZ, LOC100049716, NORAD, INSIG2, HFE, SERINC3, SPAG1, RETREG3, FBXO6, AZIN1,
CACUL1, UBE2W, GCA, PDK1, MARCHF7, LOC100129550, BFSP1, CYRIB, CFL1P1, NIPAL3, C12orf76, ANKRA2, DCUN1D1, ATP6V1C1, UBE3B, SELENOT, KLF10, GSTM4, MBTPS1, ULK1, PLAAT3, PRKAR1A, TMEM234, ZHX2, ATP6AP2,
GOLM2, B4GALT4, ATP2C1, TBC1D23, MMD, CFLAR-AS1, SUDS3, STXBP2, SVIP, PARD6A, TMCC1, WDTC1, IRS2, LEKR1, PHF11, ARL6IP4, EFR3A, USP9X, SHFL, MIR564, UBC, APOC1, ARPC3, HTATIP2, LOC100287896,
GLIPR1, HSD17B12, PRKAB1, RNF146, SAMTOR, SH3GLB1, TTC21B, MCF2L2, SLC25A40, WDSUB1, CTSH, SERINC1, TMEM42, GSK3B, SH3YL1, RNF19B, PRDM4, N4BP2L1, MINDY4, WDFY1, PROSER2-AS1, SLA2, GBP3, CAMTA2, RIGI,
IRF5, REPS2, CMTM6, SCYL2, CHMP1B, PICALM, SLC39A4, RYBP, CAB39, TANK, PTPRB, H2BC21, CLIP1, GLTP, RNF111, CXorf38, FCHSD1, RAB22A, LOC100128979, KRR1, NMRK1, LOC554206, NPEPL1, GTF2IRD1P1, DZANK1,
GBP2, IAH1, TOB2P1, ANKRD28, DOP1A, GOLGB1, SLC17A5, SPOPL, TRIM59, ELOVL5, ERICH6, FOXO3, VAMP5, SYTL2, ELMOD2, RALGAPB, IFT80, CD164, CDC42SE1, RAB3IP, BNIP3, INMT-MINDY4, PTP4A1, KCNK6, HERC5,
AVIL, VRK3, FBXO44, GK5, DPP7, MALAT1, TSPYL1, RNA28S5, PCAT6, BNIP3L, TMEM87B, TCIRG1, NIPAL2, P2RX4, SERAC1, SMIM14, SLC66A1, BLTP1, ADIRF-AS1, MED14, SLC9D1, SCP2, KRABD3, ZNF449, RAB9A,
ATP13A2, GABARAPL2, JAK1, MAP3K7CL, BTBD8, TNKS2, TICAM1, KIAA0319L, GLMP, CWC15, MED29, STYK1, ITSN2, ARL1, HMCES, TAB2, GMDS-DT, MTMR9LP, TMF1, TP53INP1, STIMATE, PARP9, RBP5, ATP11B, PTOV1-AS1,
P2RX5, CHMP4B, ARSD, ZBED5-AS1, DEMA1, ZNF624, TGFBR2, LMBRD1, MAFF, RAB43, NR2C1, CSGALNACT1, NAALAD2, CDK19, DTX3L, PTPRE, CCDC186, S100A6, RAB5B, FUCA1
